# autophagosome lumen

Organism: Homo sapiens
Source: Gene Ontology annotations
Aspect: cellular component
Evidence codes: IEA electronic annotation

The volume enclosed within the autophagosome double-membrane.

Genes annotated directly (1):
- DAPK2 (death associated protein kinase 2): located in, IEA

Identifier: GO:0034423
Synonyms: autophagic vacuole lumen
Parent terms: is a vacuolar lumen; part of autophagosome
